Warburg Effect
Rattus norvegicus, SMPDB, Enrichment Map gene sets

Identifier: SMP0086930
Note: members projected from human orthologs

Genes (36):
Bckdhb, Bpgm, Pfkm, Slc2a13, Acly, Idh1, Cs, H6pd, Slc16a1, Sdhb, Sdhc, Sucla2, Ogdh, Cad, Pkm, Pgk2, Aco1, Taldo1, Tktl1, Fh, Eno1, Gpi, Gls, Idh3g, Mdh1,
Sdhd, Rpia, Aldoc, Idh3a, Gapdhs, Mpc1, Gsr, Pdhx, Sdha, Glud1, Ireb2
